cysteine-type exopeptidase activity
Bos taurus, Gene Ontology annotations

Catalysis of the hydrolysis of C- or N-terminal peptide bonds in a polypeptide chain by a mechanism in which the sulfhydryl group of a cysteine residue at the active center acts as a nucleophile.

Identifier: GO:0070004
Parent terms: is a cysteine-type peptidase activity; is a exopeptidase activity
Child terms with annotated genes: cysteine-type carboxypeptidase activity (3); cysteine-type aminopeptidase activity (1)
Aspect: molecular function
Evidence codes: IEA electronic annotation

Genes annotated directly (3):
- SCRN2 (secernin 2): enables, IEA
- SCRN3 (secernin 3): enables, IEA
- SCRN1 (secernin 1): enables, IEA

Further genes annotated to more specific terms (4):
MINDY1, BLMH, MINDY2, CTSZ
